Organism: Homo sapiens
Source: Probes & Drugs

Targets (6):
- HSD17B10 (hydroxysteroid 17-beta dehydrogenase 10): biochemical pActivity 4.4
- NPSR1 (neuropeptide S receptor 1): biochemical pActivity 4.9
- KDM4E (lysine demethylase 4E): biochemical pActivity 4.45
- RORC (RAR related orphan receptor C): biochemical pActivity 4.65
- CREBBP (CREB binding lysine acetyltransferase): biochemical pActivity 6.0
- HTT (huntingtin): biochemical pActivity 6.0

Compound: ML013
